Prss22
Mus musculus, miEAA, miRTarBase mature

microRNAs (5):
mmu-miR-3082-5p, mmu-miR-329-3p, mmu-miR-362-3p, mmu-miR-466f-3p, mmu-miR-466i-3p
